# Visceral angiomatosis

Organism: Homo sapiens
Source: DisGeNET, all sources
Class: Disease or Syndrome

Score 0.1 to 0.3 (17):
- ACVRL1 (activin A receptor like type 1)
- AKT1 (AKT serine/threonine kinase 1)
- SLC26A2 (solute carrier family 26 member 2)
- ENG (endoglin)
- FGFR1 (fibroblast growth factor receptor 1)
- FGFR2 (fibroblast growth factor receptor 2)
- GDF2 (growth differentiation factor 2)
- GNAQ (G protein subunit alpha q)
- IDH1 (isocitrate dehydrogenase (NADP(+)) 1)
- IDH2 (isocitrate dehydrogenase (NADP(+)) 2)
- KRAS (KRas proto-oncogene, GTPase)
- SMAD4 (SMAD family member 4)
- PIK3CA (phosphatidylinositol-4,5-bisphosphate 3-kinase catalytic subunit alpha)
- PTEN (phosphatase and tensin homolog)
- PTH1R (parathyroid hormone 1 receptor)
- TEK (TEK receptor tyrosine kinase)
- VHL (von Hippel-Lindau tumor suppressor)

UMLS: C4021977
